GO term: eye photoreceptor cell differentiation
Species: Bos taurus
Database: Gene Ontology annotations
Description: The process in which a relatively unspecialized cell acquires the specialized features of a photoreceptor cell, as found in the eye, the primary visual organ of most organisms.
Identifier: GO:0001754
Parent terms: is a photoreceptor cell differentiation; part of eye morphogenesis
Child terms with annotated genes: eye photoreceptor cell development (8); camera-type eye photoreceptor cell differentiation (8)
Aspect: biological process
Evidence codes: ISS sequence or structural similarity

Genes annotated directly (1):
- STAT3 (signal transducer and activator of transcription 3): involved in, ISS

Further genes annotated to more specific terms (10):
CRB2, DZANK1, NRL, PROM1, RORB, RP1, SAMD7, SDK2, TH, THY1
